succinate-CoA ligase (ADP-forming) activity
Bos taurus, Gene Ontology annotations

Catalysis of the reaction: ATP + succinate + CoA = ADP + succinyl-CoA + phosphate.

Identifier: GO:0004775
Parent terms: is a succinate-CoA ligase activity
Aspect: molecular function
Evidence codes: IBA biological aspect of ancestor; IEA electronic annotation

Genes annotated directly (3):
- SUCLA2 (succinate-CoA ligase ADP-forming subunit beta): enables, IEA; IBA
- SUCLG1 (succinate-CoA ligase GDP/ADP-forming subunit alpha): enables, IEA; IBA
- SUCLG2 (succinate-CoA ligase GDP-forming subunit beta): enables, IEA

Shown not to apply (1):
- SUCLG2 : enables, IBA
